Phenotype: abnormal body weight
Species: Mus musculus
Database: Mouse Genome Informatics, Mammalian Phenotype annotations of single-gene genotypes
Description: anomaly in average weight compared to controls
Identifier: MP:0001259
Synonyms: abnormal weight
Parent terms: is a abnormal body size
Child terms with annotated genes: increased body weight (370); decreased body weight (1953); abnormal susceptibility to weight gain (307); abnormal susceptibility to weight loss (71)
Further genes annotated only to more specific terms: 2387

Genes whose perturbation gives this phenotype (33):
- Lep (leptin): Lep<ob>/Lep<ob> PMID:7560100
- Trim31 (tripartite motif-containing 31): Trim31<em1Cya>/Trim31<em1Cya> PMID:27929086
- Htr4 (5 hydroxytryptamine (serotonin) receptor 4): Htr4<tm1Comp>/Htr4<tm1Comp> PMID:14724239
- Il6 (interleukin 6): Il6<tm1Poli>/Il6<tm1Poli> PMID:11006436
- Ids (iduronate 2-sulfatase): Ids<tm1Dkji>/Y PMID:20652491
- Npy5r (neuropeptide Y receptor Y5): Npy5r<tm1Rpa>/Npy5r<tm1Rpa> PMID:9623983
- Ndufs4 (NADH:ubiquinone oxidoreductase core subunit S4): Ndufs4<tm1.1Rpa>/Ndufs4<tm1.1Rpa> PMID:20534480
- Cbx2 (chromobox 2): Cbx2<tm1Cim>/Cbx2<tm1Cim> PMID:9043087; Cbx2<tm1Ykf>/Cbx2<tm1Ykf> PMID:9641679
- Gfral (GDNF family receptor alpha like): Gfral<tm1Lex>/Gfral<tm1Lex> PMID:28953886
- Bad (BCL2-associated agonist of cell death): Bad<tm1Meg>/Bad<tm1Meg> PMID:18223655
- Socs2 (suppressor of cytokine signaling 2): Socs2<hg>/Socs2<hg> PMID:6530139
- Tpst2 (protein-tyrosine sulfotransferase 2): Tpst2<tm1Klm>/Tpst2<tm1Klm> PMID:16469738
- dup (dumpy-Oda): dup/dup
- Mecp2 (methyl CpG binding protein 2): Mecp2<tm1.1Jtc>/Y PMID:17936729
- Ghr (growth hormone receptor): Ghr<tm1Jjk>/Ghr<tm1Jjk> PMID:10875265
- Per1 (period circadian clock 1): Per1<tm1Brd>/Per1<tm1Brd> PMID:18367514
- Lpo (lactoperoxidase): Lpo<em1Zlu>/Lpo<em1Zlu> PMID:34127712
- Serpine1 (serine (or cysteine) peptidase inhibitor, clade E, member 1): Serpine1<tm1Mlg>/Serpine1<tm1Mlg> PMID:14747283
- Adamtsl2 (ADAMTS-like 2): Adamtsl2<stb>/Adamtsl2<stb> PMID:5713631
- Crh (corticotropin releasing hormone): Crh<tm1Maj>/Crh<tm1Maj> PMID:15033910
- Fnld (faint-lined): Fnld/Fnld<+> PMID:10036977
- Papss2 (3'-phosphoadenosine 5'-phosphosulfate synthase 2): Papss2<bm>/Papss2<bm> PMID:5713631
- Fgf21 (fibroblast growth factor 21): Fgf21<tm1Emf>/Fgf21<tm1Emf> PMID:19819944
- Zmpste24 (zinc metallopeptidase, STE24): Zmpste24<tm1Otin>/Zmpste24<tm1Otin> PMID:11923874
- gri (grey intense): gri/gri PMID:11130986
- Grn (granulin): Grn<tm1.1Aidi>/Grn<tm1.1Aidi> PMID:30271659
- Mfsd12 (major facilitator superfamily domain containing 12): Mfsd12<gr>/Mfsd12<gr>
- Gnas (GNAS complex locus): Gnas<tm3Kel>/Gnas<+> PMID:19136628
- Pyy (peptide YY): Pyy<tm1(cre)Hhzg>/Pyy<tm1(cre)Hhzg> PMID:16680491
- Plg (plasminogen): Plg<tm1Jld>/Plg<tm1Jld> PMID:9294211
- Ppargc1a (peroxisome proliferative activated receptor, gamma, coactivator 1 alpha): Ppargc1a<tm1Dpk>/Ppargc1a<tm1Dpk> PMID:15760270
- Per2 (period circadian clock 2): Per2<tm1Brd>/Per2<tm1Brd> PMID:18367514
- Npr2 (natriuretic peptide receptor 2): Npr2<cn>/Npr2<cn> PMID:5713631
